lipid transport across blood-brain barrier
Macaca mulatta, Gene Ontology annotations

The directed movement of lipid molecules passing through the blood-brain barrier.

Identifier: GO:1990379
Synonyms: lipid transport across blood brain barrier
Parent terms: is a lipid transport; is a transport across blood-brain barrier
Aspect: biological process
Evidence codes: IBA biological aspect of ancestor; IEA electronic annotation

Genes annotated directly (1):
- MFSD2A (MFSD2 lysolipid transporter A, lysophospholipid): involved in, IEA; IBA

Genes annotated directly: involved in, IEA (4):
- CD36 (CD36 molecule)
- FABP5 (fatty acid binding protein 5)
- SLC27A1 (solute carrier family 27 member 1)
- SLC27A4 (solute carrier family 27 member 4)
